Gene list: MP_ABSENT_SPERM_HEAD
Species: Mus musculus
Database: MSigDB 2026.2.Mm, Mammalian Phenotype Ontology
Description: absence of the head segment of the sperm cell
Exact source: MP:0009234

Members (27):
- Xpo4 (exportin 4)
- Cdc14a (CDC14 cell division cycle 14A)
- Ttll1 (tubulin tyrosine ligase-like 1)
- Spata6 (spermatogenesis associated 6)
- Ccdc157 (coiled-coil domain containing 157)
- Cntln (centlein, centrosomal protein)
- Septin12 (septin 12)
- Adgrg2 (adhesion G protein-coupled receptor G2)
- Neurl1a (neuralized E3 ubiquitin protein ligase 1A)
- Spatc1l (spermatogenesis and centriole associated 1 like)
- Ccdc188 (coiled-coil domain containing 188)
- Actrt1 (actin-related protein T1)
- Cfap157 (cilia and flagella associated protein 157)
- Tent5c (terminal nucleotidyltransferase 5C)
- Sun5 (Sad1 and UNC84 domain containing 5)
- Ube2j1 (ubiquitin-conjugating enzyme E2J 1)
- Spag17 (sperm associated antigen 17)
- Gnrhr (gonadotropin releasing hormone receptor)
- Spag6l (sperm associated antigen 6-like)
- Zfy2 (zinc finger protein 2, Y-linked)
- Hadh (hydroxyacyl-Coenzyme A dehydrogenase)
- Cd59b (CD59b antigen)
- Pmfbp1 (polyamine modulated factor 1 binding protein 1)
- Lcn8 (lipocalin 8)
- Fam170a (family with sequence similarity 170, member A)
- Npc1 (NPC intracellular cholesterol transporter 1)
- Cep72 (centrosomal protein 72)
